Organism: Homo sapiens
Source: Alliance of Genome Resources disease annotations
Evidence codes: IAGP association of genotype and phenotype

Associated genes (1):
- HNF1A (HNF1 homeobox A): implicated, IAGP

Disease: familial hepatic adenoma
A hepatocellular adenoma characterized by highly vascularized liver adenomas that has material basis in homozygous or compound heterozygous mutation in the HNF1A gene on chromosome 12q24.31.
Identifier: DOID:0111366
Synonyms: familial hepatic adenomas; familial liver cell adenomas
Parent terms: is a autosomal recessive disease; is a hepatocellular adenoma
